Organism: Mus musculus
Source: miEAA, GO Annotations indirect mature

microRNAs (29):
mmu-miR-1955-5p, mmu-miR-26b-5p, mmu-miR-5114, mmu-miR-3089-5p, mmu-miR-100-5p, mmu-miR-26a-5p, mmu-miR-369-3p, mmu-miR-125b-2-3p, mmu-miR-99b-5p, mmu-miR-1843b-5p, mmu-miR-743a-3p, mmu-miR-1194, mmu-miR-3471, mmu-miR-546, mmu-miR-374b-5p, mmu-miR-468-3p, mmu-miR-3475-3p, mmu-miR-710, mmu-miR-743b-3p, mmu-miR-3106-5p, mmu-miR-1264-3p, mmu-miR-24-3p, mmu-miR-99a-5p, mmu-miR-466b-3p, mmu-miR-466l-3p,
mmu-miR-466p-3p, mmu-miR-1195, mmu-miR-5133, mmu-miR-466c-3p

microRNA set: nucleotide-sugar transmembrane transporter activity (GO:0005338)
